Thiel-Behnke corneal dystrophy
Homo sapiens, DisGeNET, all sources

UMLS: C1562894
Class: Disease or Syndrome

Score 0.3 or more (1):
TGFBI

Score below 0.1, mostly text-mined (11):
- CDB2
- COL17A1 (collagen type XVII alpha 1 chain)
- CXCL8 (C-X-C motif chemokine ligand 8)
- NAP1L1 (nucleosome assembly protein 1 like 1)
- NAPSA (napsin A aspartic peptidase)
- ACOT8 (acyl-CoA thioesterase 8)
- NCKAP1 (NCK associated protein 1)
- TRMO (tRNA methyltransferase O)
- AZI2 (5-azacytidine induced 2)
- NAA25 (N-alpha-acetyltransferase 25, NatB auxiliary subunit)
- TAB3 (TGF-beta activated kinase 1 (MAP3K7) binding protein 3)
